Disease: Carney-Stratakis syndrome
Species: Homo sapiens
Database: GenCC gene-disease validity submissions
Identifier: MONDO:0011740

Genes (4):
- SDHA (succinate dehydrogenase complex flavoprotein subunit A): supportive (autosomal dominant, Orphanet) PMID:23282968 PMID:31413764
- SDHB (succinate dehydrogenase complex iron sulfur subunit B): strong (autosomal dominant, Genomics England PanelApp); supportive (autosomal dominant, Orphanet) PMID:17667967; definitive (autosomal dominant, G2P) PMID:15383933 PMID:17804857
- SDHC (succinate dehydrogenase complex subunit C): strong (autosomal dominant, Genomics England PanelApp); supportive (autosomal dominant, Orphanet) PMID:17667967
- SDHD (succinate dehydrogenase complex subunit D): strong (autosomal dominant, Genomics England PanelApp); strong (autosomal dominant, Labcorp Genetics (formerly Invitae)) PMID:17667967 PMID:17804857; supportive (autosomal dominant, Orphanet) PMID:17667967
